xylem-to-phloem iron transport
Arabidopsis thaliana, Gene Ontology annotations

The directed movement of iron ions into the phloem from the xylem.

Identifier: GO:1990388
Parent terms: is a iron ion transport; is a phloem transport
Aspect: biological process
Evidence codes: IEP expression pattern

Genes annotated directly (1):
- OPT3 (oligopeptide transporter): acts upstream of or within, IEP PMID:24867923
